# mRNA m(6)A methyltransferase activity

Organism: Arabidopsis thaliana
Source: Gene Ontology annotations
Aspect: molecular function
Evidence codes: IBA biological aspect of ancestor; IEA electronic annotation; ISS sequence or structural similarity

Catalysis of the reaction: an adenosine in mRNA + S-adenosyl-L-methionine = an N(6)-methyladenosine in mRNA + H+ + S-adenosyl-L-homocysteine. This activity is the methylation of adenines in mRNA with the consensus sequence RRACH, where R is a purine, and H is C, A, or U.

Genes annotated directly (2):
- MTA (mRNAadenosine methylase): enables, IEA; ISS
- FIO1 (methyltransferase): enables, IBA

Identifier: GO:0001734
Synonyms: mRNA (N6-adenosine)-methyltransferase activity
Parent terms: is a mRNA methyltransferase activity
